Organism: Mus musculus
Source: miEAA, miRBase Seed family mature

microRNAs (1):
- mmu-miR-664-5p

microRNA set: UGGCUGG
